# NAD+ kinase activity

Organism: Gallus gallus
Source: Gene Ontology annotations
Aspect: molecular function
Evidence codes: IBA biological aspect of ancestor; IEA electronic annotation

Catalysis of the reaction: ATP + NAD+ = ADP + H+ + NADP+.

Genes annotated directly (2):
- NADK (NAD kinase): enables, IEA; IBA
- NADK2 (NAD kinase 2, mitochondrial): enables, IEA; IBA

Identifier: GO:0003951
Synonyms: NAD kinase activity
Parent terms: is a kinase activity; is a phosphotransferase activity, alcohol group as acceptor
